increased protein localization to plasma membrane during vegetative growth
Schizosaccharomyces pombe, PomBase single-locus phenotype annotations

A cell phenotype observed in the vegetative growth phase of the life cycle in which the localization of a protein to the plasma membrane is increased.

Identifier: FYPO:0002127
Synonyms: increased protein localisation to plasma membrane during vegetative growth; increased protein localization in plasma membrane during vegetative growth; increased protein localization to cell membrane during vegetative growth
Parent terms: is a abnormal protein localization to plasma membrane during vegetative growth

Genes whose perturbation gives this phenotype (9):
- pub1 (HECT-type ubiquitin-protein ligase E3 Pub1): pub1delta (deletion, microscopy) PMID:22194353
- css1 (inositol phosphosphingolipid phospholipase C Css1): css1-3 (amino_acid_mutation, Knockdown, microscopy) PMID:37792890
- efr3 (protein efr3): efr3delta (deletion, microscopy) PMID:37792890
- opy1 (protein opy1): opy1+ (wild_type, Overexpression, microscopy) PMID:33172987
- pik1 (1-phosphatidylinositol 4-kinase Pik1): pik1-11 (amino_acid_mutation, Not assayed or wild type, microscopy) PMID:37815455
- ras1 (GTPase Ras1): ras1-val17 (amino_acid_mutation, Not assayed or wild type, microscopy) PMID:9514947
- cat1 (plasma membrane arginine/lysine amino acid transmembrane transporter Cat1): cat1-a (amino_acid_mutation, Not assayed or wild type, microscopy) PMID:24876389
- any1 (arrestin-related substrate adaptor Any1): any1-K263R (amino_acid_mutation, Not assayed or wild type, microscopy) PMID:24876389; any1delta (deletion, microscopy) PMID:24876389; any1-PFPY/4A (amino_acid_mutation, Not assayed or wild type, microscopy) PMID:24876389; 1 more
- cdc15 (F-BAR domain protein Cdc15): cdc15-27A (amino_acid_mutation, Not assayed or wild type, microscopy) PMID:20603077; cdc15-18A (amino_acid_mutation, Not assayed or wild type, microscopy) PMID:20603077; cdc15-S11A (amino_acid_mutation, Not assayed or wild type, microscopy) PMID:20603077
